# Sezary's disease

Organism: Rattus norvegicus
Source: Rat Genome Database disease ontology annotations
Evidence codes: ISO sequence orthology

A form of cutaneous T-cell lymphoma manifested by generalized exfoliative ERYTHRODERMA; PRURITUS; peripheral lymphadenopathy, and abnormal hyperchromatic mononuclear (cerebriform) cells in the skin, LYMPH NODES, and peripheral blood (Sezary cells).

Genes annotated directly (26):
- Arid1a (AT-rich interaction domain 1A): ISO from CTD PMID:26551670
- Bcl10 (BCL10, immune signaling adaptor): ISO from ClinVar
- Braf (B-Raf proto-oncogene, serine/threonine kinase): ISO from CTD PMID:26551667
- Brd9 (bromodomain containing 9): ISO from CTD PMID:26551667
- Card11 (caspase recruitment domain family, member 11): ISO from CTD PMID:26551667
- Ccr4 (C-C motif chemokine receptor 4): ISO from CTD PMID:26551670
- Cdkn1b (cyclin-dependent kinase inhibitor 1B): ISO from CTD PMID:26551667
- Cdkn2a (cyclin-dependent kinase inhibitor 2A): ISO from CTD PMID:26551670
- Chd3 (chromodomain helicase DNA binding protein 3): ISO from CTD PMID:26551667
- Crebbp (CREB binding lysine acetyltransferase): ISO from CTD PMID:26551667
- Dnmt3a (DNA methyltransferase 3 alpha): ISO from CTD PMID:26551667
- Il2rg (interleukin 2 receptor subunit gamma): ISO from CTD PMID:26551670
- Kmt2c (lysine methyltransferase 2C): ISO from CTD PMID:26551667
- Kmt2d (lysine methyltransferase 2D): ISO from CTD PMID:26551667
- Mapk1 (mitogen activated protein kinase 1): ISO from CTD PMID:26551667
- Plcg1 (phospholipase C, gamma 1): ISO from CTD PMID:26551670
- Prkg1 (protein kinase cGMP-dependent 1): ISO from CTD PMID:26551667
- Pten (phosphatase and tensin homolog): ISO from CTD PMID:26551667
- Rb1 (RB transcriptional corepressor 1): ISO from CTD PMID:26551667
- Rps6ka1 (ribosomal protein S6 kinase A1): ISO from CTD PMID:26551670
- Smarca4 (SWI/SNF related BAF chromatin remodeling complex subunit ATPase 4): ISO from CTD PMID:26551667
- Stat4 (signal transducer and activator of transcription 4): ISO PMID:16403914
- Tet2 (tet methylcytosine dioxygenase 2): ISO from CTD PMID:26551667
- Tnfrsf1b (TNF receptor superfamily member 1B): ISO from CTD PMID:26258847
- Tp53 (tumor protein p53): ISO from CTD PMID:26551667
- Zeb1 (zinc finger E-box binding homeobox 1): ISO from CTD PMID:26551670

Identifier: DOID:8541
Synonyms: Sezary's lymphoma; Sezary disease; Sezary erythroderma; Sezary Lymphoma; Sezary syndrome
Parent terms: is a primary cutaneous T-cell non-Hodgkin lymphoma
